# intramolecular lyase activity

Organism: Dictyostelium discoideum
Source: Gene Ontology annotations
Aspect: molecular function
Evidence codes: IEA electronic annotation

The catalysis of certain rearrangements of a molecule to break or form a ring.

Genes annotated directly (1):
- DDB_G0276631 (hypothetical protein): enables, IEA

Further genes annotated to more specific terms (2):
DDB_G0268970, ino1

Identifier: GO:0016872
Parent terms: is a isomerase activity
Child terms with annotated genes: inositol-3-phosphate synthase activity (1); cycloeucalenol cycloisomerase activity (1)
